Organism: Homo sapiens
Source: ChEA3 tissue library, liver
Content: genes co-expressed with the factor in samples of this tissue

Co-expressed genes (300):
ZNF410, SUGT1, ZNF23, METTL15, RP11-33B1.1, THAP9, C21orf91, ZNF569, RP11-507K12.1, CWC15, GTF2IP7, OBI1, SMAD1, ZNF267, KIF27, ZNF518A, DCP1A, ARMH4, HAPSTR1, LRP2BP, RP11-195F19.5, NFATC3, DPY19L4, PARGP1, USP3,
LRTM3, CREB1, IFT38, PARG, WDR89, C3orf38, BMS1P2, TMEM260, RP11-434D12.1, TMF1, ADAM20P1, ZNF718, SEC22B, PEX1, ORC3, SLC30A5, PPP1R2, CEP164P1, OR2A20P, ZNF322, C3orf85, SMG1P6, CSNK1A1P1, FBXO16, RP11-458D21.5,
MTERF1, RP11-611O2.3, RP11-453E17.3, OR2C3, UBXN8, ZNF583, ZP3RP, AASDHPPT, INCA1, EIF4ENIF1, CSNK1A1, AC004381.8, RP11-834C11.7, RP11-403F21.4, SCAMP1, RRN3P2, SEPTIN7P6, NKAPP1, BMS1P4, ZNF550, PTEN, GAN, GLUD1P2, GPN1, STRIP1,
CC2D2B, CA5B, FAM91A1, PPIEL, ANO5, RP11-1277A3.2, PKD1L3, AC092798.2, RP4-777O23.3, YTHDF3, MRPS31P5, PRIM2, RP11-382B18.5, RP11-467J12.4, RAD17, STX17, EIF2AK3, FBXL13, RBBP4P2, YWHAEP7, VDAC1P8, NT5C1B, SUGT1P1, RP11-206L10.8, LRRC7,
RP11-1036E20.7, RP11-885B4.2, RP11-505K9.4, RP11-295P9.13, API5P2, CHSY3, MIPEPP3, TEX12, CCDC196, AC092835.2, SYNJ2BP-COX16, IDI2, TIMM23B, MRPL46, MRPL35P3, RP11-128B16.5, ZFP90, RP11-478C6.2, AC023908.1, CD99P1, LRIF1, RP11-73B2.6, SPECC1L-ADORA2A, ULK4P2, LRRC74BNL,
SUGT1P3, DNAJC27, RP11-572F4.1, ERICH6, ALG10, RP11-403P17.5, BMS1P7, RP11-295H24.3, SAA2-SAA4, AC010547.9, RPL23AP34, PGBD4P3, ERCC8, CCPG1, MUC22, LASP1NB, BP-2171C21.2, PSMB3P2, SRP54-AS1, AP002884.2, CTD-2666L21.1, RP11-274B21.13, RP11-50E11.2, RP11-157L3.6, UCHL3,
RP11-214K3.25, ZNF564, RP11-100G15.12, FGF10, PZP2P, TUBAP4, RP11-903H12.5, HNRNPA1P62, RAB40A, ANTXRLP1, GS1-259H13.13, RXYLT1, ST3GAL1P1, RP11-303G3.6, OR2A1, ZNF404, ZNF566, CCDC179, ZNF705EP, DEFB109D, AC007228.8, OFD1P6Y, UBE2L2, RP11-605P22.1, ZRANB1,
BMS1P21, GLUD1P6, RP11-403I13.4, SPINK7, RP11-815J4.6, GNRHR, AC007389.1, DYNLRB2, AC018804.6, RP11-113D6.10, CLDN34, RP11-508N22.9, CCL27, XX-FW81066F1.2, SEPTIN14P19, OR6M3P, LA16C-306E5.2, SMIM26, CTD-2207L17.1, HMGN2P35, ZNF705A, ZNF141, AC005779.2, FAM238A, NLRP3P1,
RP11-84A14.6, TSSK1B, RP11-497H16.7, HSFY2, RP11-212P7.1, FAM25A, OR5AK2, TPTE2P5, RP11-342A23.1, TTBK2, ROCK1, ATE1OSP, RP11-23J9.7, TANGO6, BMS1P1, RP11-848G14.2, RP13-210D15.4, RP11-6B6.3, RP11-369J21.13, RP11-27I1.4, ELOA, RP5-1173I20.1, RPL23AP51, SPTLC1P1, CALML3,
HCG22, PDXDC1, PCBP2P1, TRGV2, RP11-353N4.5, ADRB3, RP11-430A19.2, CTB-20D2.1, PRPF18, OR5BT1P, SIGLEC22P, ST13P5, NAB1, ADAD2, CTD-2285G11.1, RP11-15B24.3, LINC00674, ESRRAP2, SETMAR, BACH2, AC093642.5, MT1CP, RP11-98L12.2, RPL13P6, RP5-937E21.8,
ERVK3-1, PSPC1P1, RP11-23J9.6, RP3-465N24.5, RP11-10G12.2, TMED11P, AP4B1, RP11-343C2.7, CLCA4, CLCP1, SMIM2, CTD-2547E10.6, GPR79P, RP11-697N18.3, ABCB1, AC010642.2, IMPA1P1, H3P4, CTD-2313N18.7, OR6U2P, FADS2B, CFAP99, SLC6A21P, RP11-252A24.2, REP15,
ANKRD7, MYLK4, FAM25BP, PFN1P6, SIAH1, INHCAP, RP11-343C2.9, GS1-124K5.8, RP11-381O7.3, SCGB1A1, CCDC150P1, BMS1P3, GLUD1P3, EAF1, MED6, RP11-403I13.9, HMGN2P27, RP11-475I24.9, UBE2Q2P2, RNF2P1, TMEM200C, FAM91A3P, RPL23AP52, RPS4XP16, UHRF2P1

Transcription factor: ZNF140 (zinc finger protein 140)
